# amino acid transaminase activity

Organism: Schizosaccharomyces pombe
Source: Gene Ontology annotations
Aspect: molecular function
Evidence codes: IEA electronic annotation

Transfer of an amino group from an amino acid to an acceptor, usually a 2-oxo acid.

Genes annotated directly (1):
- his3 (bifunctional histidinol-phosphate aminotransferase/imidazole acetol phosphate transaminase His3): enables, IEA

Further genes annotated to more specific terms (9):
alt1 caa1 eca39 gfa1 maa1 SPOM_SPAC1039.07C SPOM_SPAC56E4.03 SPOM_SPBC1773.13 SPOM_SPCC569.07

Identifier: GO:0140385
Parent terms: is a transaminase activity
Child terms with annotated genes: L-aspartate:2-oxoglutarate transaminase activity (2); branched-chain-amino-acid:2-oxoglutarate transaminase activity (1); L-glutamine:D-fructose-6-phosphate transaminase (isomerizing) activity (1); L-histidinol-phosphate:2-oxoglutarate transaminase activity (1); aromatic-amino-acid:2-oxoglutarate transaminase activity (3); L-alanine:oxo-acid transaminase activity (2)
